CASD1
Homo sapiens, miEAA, NPInter mature

microRNAs (70):
- hsa-miR-105-3p
- hsa-miR-106a-3p
- hsa-miR-106b-3p
- hsa-miR-124-3p
- hsa-miR-1243
- hsa-miR-1284
- hsa-miR-1298-5p
- hsa-miR-1299
- hsa-miR-130a-3p
- hsa-miR-132-3p
- hsa-miR-140-3p
- hsa-miR-141-3p
- hsa-miR-145-3p
- hsa-miR-199a-3p
- hsa-miR-199b-3p
- hsa-miR-200b-3p
- hsa-miR-200b-5p
- hsa-miR-200c-3p
- hsa-miR-205-3p
- hsa-miR-20b-3p
- hsa-miR-2115-3p
- hsa-miR-212-5p
- hsa-miR-222-3p
- hsa-miR-224-3p
- hsa-miR-23a-3p
- hsa-miR-23b-3p
- hsa-miR-23c
- hsa-miR-25-3p
- hsa-miR-3120-3p
- hsa-miR-3125
- hsa-miR-3129-5p
- hsa-miR-32-3p
- hsa-miR-340-5p
- hsa-miR-34b-3p
- hsa-miR-363-3p
- hsa-miR-363-5p
- hsa-miR-367-3p
- hsa-miR-369-3p
- hsa-miR-374c-5p
- hsa-miR-376a-3p
- hsa-miR-376a-5p
- hsa-miR-376b-3p
- hsa-miR-382-3p
- hsa-miR-382-5p
- hsa-miR-410-3p
- hsa-miR-429
- hsa-miR-452-3p
- hsa-miR-466
- hsa-miR-4676-3p
- hsa-miR-488-3p
- hsa-miR-493-5p
- hsa-miR-506-3p
- hsa-miR-519d-3p
- hsa-miR-522-3p
- hsa-miR-526b-3p
- hsa-miR-548m
- hsa-miR-548u
- hsa-miR-551b-3p
- hsa-miR-561-3p
- hsa-miR-570-3p
- hsa-miR-583
- hsa-miR-589-3p
- hsa-miR-655-3p
- hsa-miR-873-5p
- hsa-miR-875-3p
- hsa-miR-892c-3p
- hsa-miR-92a-1-5p
- hsa-miR-92b-3p
- hsa-miR-93-3p
- hsa-miR-936
